# acyl-coa dehydrogenase activity

Organism: Homo sapiens
Source: Harmonizome dataset GO Molecular Function Annotations 2015
Set type: molecular function

Catalysis of the reaction: acyl-CoA + acceptor = 2,3-dehydroacyl-CoA + reduced acceptor. (Gene Ontology, GO_0003995)

Genes (15):
IVD ACADVL ACOX3 ACAD10 ACAD9 ACOX2 ACADL GCDH ACADS ACAD11 ACOX1 ACADSB ACADM ACAD8 ACOXL

Link: http://amigo.geneontology.org/amigo/term/GO:0003995
